myoclonic dystonia
Rattus norvegicus, Rat Genome Database disease ontology annotations

A dystonia that is characterized by myoclonic jerks affecting mostly proximal muscles and dystonia, usually torticollis or writer's cramp, that typically responds to alcohol and has onset in the first or second decade of life.

Identifier: DOID:0090033
Synonyms: alcohol-responsive dystonia; hereditary essential myoclonus; myoclonus-dystonia; myoclonus-dystonia syndrome
Parent terms: is a dystonia
Child terms with annotated genes: myoclonic dystonia 34 (1); myoclonic dystonia 11 (1); myoclonic dystonia 26 (1)
Evidence codes: ISO sequence orthology

Genes annotated directly (2):
- Kctd17 (potassium channel tetramerization domain containing 17): ISO from CTD
- Sgce (sarcoglycan, epsilon): ISO from CTD; ISO from ClinVar PMID:25741868

Further genes annotated to more specific terms (1):
Kcnn2
